# PMC7913072 F4

Organism: Homo sapiens
Source: Enrichr library PFOCR Pathways 2023
Set type: genes read from a pathway figure of a published paper
Resource: https://pfocr.wikipathways.org/

Genes (13):
- BAD (BCL2 associated agonist of cell death)
- BAX (BCL2 associated X, apoptosis regulator)
- BCL2 (BCL2 apoptosis regulator)
- BID (BH3 interacting domain death agonist)
- FADD (Fas associated via death domain)
- FAS (Fas cell surface death receptor)
- SMAD2 (SMAD family member 2)
- SMAD3 (SMAD family member 3)
- SMAD4 (SMAD family member 4)
- SRF (serum response factor)
- TAFAZZIN (tafazzin, phospholipid-lysophospholipid transacylase)
- TGFB1 (transforming growth factor beta 1)
- TNF (tumor necrosis factor)

Study: PMC7913072
